Cytochrome-C Oxidase Deficiency
Homo sapiens, Enrichr library GeDiPNet 2023

Set type: genes associated with a disease
Resource: http://gedipnet.bicnirrh.res.in/

Genes (27):
- MT-CO3 (mitochondrially encoded cytochrome c oxidase III)
- SURF1 (SURF1 cytochrome c oxidase assembly factor)
- FASTKD2 (FASTK mitochondrial RNA regulator 2)
- COX20 (cytochrome c oxidase assembly factor COX20)
- COX8A (cytochrome c oxidase subunit 8A)
- MT-TL1 (mitochondrially encoded tRNA leucine 1 (UUA/G))
- TACO1 (translational activator of cytochrome c oxidase I)
- COX15 (cytochrome c oxidase assembly factor COX15)
- MT-TS1 (mitochondrially encoded tRNA serine 1 (UCN))
- SCO1 (synthesis of cytochrome C oxidase 1)
- COX14 (cytochrome c oxidase assembly factor COX14)
- MTCO2P12 (MT-CO2 pseudogene 12)
- MT-CO2 (mitochondrially encoded cytochrome c oxidase II)
- MT-TN (mitochondrially encoded tRNA asparagine)
- COX6B1 (cytochrome c oxidase subunit 6B1)
- PET100 (PET100 cytochrome c oxidase chaperone)
- COX5A (cytochrome c oxidase subunit 5A)
- COA3 (cytochrome c oxidase assembly factor 3)
- HNRNPU (heterogeneous nuclear ribonucleoprotein U)
- MT-CO1 (mitochondrially encoded cytochrome c oxidase I)
- COA8 (cytochrome c oxidase assembly factor 8)
- SCO2 (synthesis of cytochrome C oxidase 2)
- COA5 (cytochrome c oxidase assembly factor 5)
- KLC1 (kinesin light chain 1)
- COXFA4 (cytochrome c oxidase associated subunit FA4)
- PET117 (PET117 cytochrome c oxidase chaperone)
- COX10 (cytochrome c oxidase assembly factor heme A:farnesyltransferase COX10)
